# CANNABICHROMENE

Organism: Homo sapiens
Source: Probes & Drugs

Targets (12):
- CNR1 (cannabinoid receptor 1): biochemical pActivity 6.16; cellular pActivity 6.15
- CNR2 (cannabinoid receptor 2): biochemical pActivity 6.64; cellular pActivity 6.59
- LDHA (lactate dehydrogenase A): biochemical pActivity 5.07
- SLC6A2 (solute carrier family 6 member 2): cellular pActivity 5.71
- SLC6A3 (solute carrier family 6 member 3): cellular pActivity 6.13
- SLC6A4 (solute carrier family 6 member 4): cellular pActivity 5.2
- TRPA1 (transient receptor potential cation channel subfamily A member 1): agonist; biochemical pActivity 6.74; cellular pActivity 7.05
- TRPM8 (transient receptor potential cation channel subfamily M member 8): biochemical pActivity 4.39
- TRPV1 (transient receptor potential cation channel subfamily V member 1): biochemical pActivity 4.62
- TRPV2 (transient receptor potential cation channel subfamily V member 2): biochemical pActivity 5.19
- TRPV3 (transient receptor potential cation channel subfamily V member 3): biochemical pActivity 5.72
- TRPV4 (transient receptor potential cation channel subfamily V member 4): biochemical pActivity 5.61
